Cell type: Artery cell, Blood vessel
Species: Homo sapiens
Database: CellMarker 2.0
Cell Ontology: CL:1001045
Papers: Coronary blood vessels from distinct origins converge to equivalent states during mouse and human development. eLife 2021 (PMID 34910626)
Tissue: Blood vessel
Condition: normal

Marker genes (2):
- GJA4 (gap junction protein alpha 4): experiment (PMID 34910626)
- HEY1 (hes related family bHLH transcription factor with YRPW motif 1): experiment (PMID 34910626)
